# Atrioventricular Block

Organism: Homo sapiens
Source: Enrichr library GeDiPNet 2023
Set type: genes associated with a disease
Resource: http://gedipnet.bicnirrh.res.in/

Genes (55):
MYBPC3, CACNA1S, LMNA, KCNJ2, DES, AKAP9, GNAI2, CALM2, CACNA1D, SCN1B, POPDC1, HCN4, SCN10A, EMD, KCNJ5, KCNJ18, SCN4B, CACNA1C, TBX5, GJA5, KCNH2, KCNQ1, KCND3, ABCC9, GPX4,
TRPM4, MTM1, CACNA2D1, PRKAG2, GPD1L, PKP2, GABRA3, CACNB2, SYNE2, GJA1, KCNE3, AGXT, SCN5A, TTR, RANGRF, SYNE1, SCN2B, SLC25A20, ACADVL, FHL1, KCNE5, TMEM43, KCNJ8, SCN3B, MMP14,
SLMAP, MMP2, DMPK, GLA, TTN
